Organism: Homo sapiens
Source: CellMarker 2.0
Tissue: Liver
Condition: normal

Marker genes (4):
- CD19 (CD19 molecule): experiment (PMID 33248023)
- CD27 (CD27 molecule): experiment (PMID 33248023)
- IgD: experiment (PMID 33248023)
- MME (membrane metalloendopeptidase): reported as CD10; experiment (PMID 33248023)

Cell type: Terminal differentiated B cell, Liver
Papers: Liver Immune Profiling Reveals Pathogenesisand Therapeutics for Biliary Atresia. Cell 2020 (PMID 33248023)
